# chemical compound accumulation: increased (acetyl-CoA)

Organism: Saccharomyces cerevisiae S288C
Source: Saccharomyces Genome Database phenotype annotations

Genes whose perturbation gives this phenotype (2):
- ALD4 (aldehyde dehydrogenase (NADP(+)) ALD4): overexpression, classical genetics, significant ~17% increase in the levels of acetyl-CoA relative to wt PMID:39462103
- CAT2 (carnitine O-acetyltransferase CAT2): overexpression, classical genetics, 2.2-fold increase in acetyl-CoA levels PMID:36409888

Parent terms: is a chemical compound accumulation: increased
